NONHSAG007437
Homo sapiens, miEAA, NPInter mature

microRNAs (2):
hsa-miR-370-3p, hsa-miR-490-3p
